Disease: Schistosomiasis Japonica
Species: Rattus norvegicus
Database: Rat Genome Database disease ontology annotations
Description: Schistosomiasis caused by Schistosoma japonicum. It is endemic in the Far East and affects the bowel, liver, and spleen.
Identifier: DOID:9002433
Synonyms: schistosoma japonicum infection; schistosomiasis japonicum
Parent terms: is a intestinal schistosomiasis
Evidence codes: ISO sequence orthology

Genes annotated directly (7):
- Cd1d1 (CD1d1 molecule): treatment, ISO PMID:33283278
- Il18 (interleukin 18): treatment, ISO PMID:19467215
- Il33 (interleukin 33): ISO PMID:22590860 | severity, ISO PMID:25944738 | treatment, ISO PMID:25944738
- Mir223 (microRNA 223): ISO PMID:24330517 | treatment, ISO PMID:24330517
- Pdcd1 (programmed cell death 1): ISO PMID:27792733 | severity, ISO PMID:27792733
- RT1-Ba (RT1 class II, locus Ba): susceptibility, ISO PMID:16042197
- Serpinh1 (serpin family H member 1): ISO PMID:31612672
